BLOC1S6
Homo sapiens, Harmonizome dataset Pathway Commons Protein-Protein Interactions

biogenesis of lysosomal organelles complex-1, subunit 6, pallidin. The protein encoded by this gene may play a role in intracellular vesicle trafficking. It interacts with Syntaxin 13 which mediates intracellular membrane fusion. Several alternatively spliced transcript variants of this gene have been described, but the full-length nature of some of these variants has not been determined. [provided by RefSeq, Jul 2008] (NCBI Entrez Gene Database, 26258)

Link: http://www.ncbi.nlm.nih.gov/gene/26258
Set type: interacting protein
Association: protein-protein associations from low-throughput or high-throughput protein-protein interaction data
Measurement: association by data aggregation

Genes (490):
VASP, TAP1, BCAP29, EXOC2, VAPA, SNF8, ACTN4, RAP1A, DNMBP, MAPRE1, SKA1, XPO7, GIGYF2, ANXA11, VAMP7, CDC42BPB, ADRM1, EHD1, BLOC1S4, STAM, ATP6V1A, DYNC1LI2, PLEK2, ADAM10, SYNE2,
DOCK6, ABR, PPP1R7, PIN1, BET1, PDS5A, IFT20, AP3D1, PPP5C, PRKCD, VAMP3, PKN2, TFRC, TEC, MOSPD2, RABEP1, CPNE3, CHMP1A, TXLNG, AHNAK, PPM1A, SLC25A33, ZWILCH, RINT1, SMC3,
SMC1A, GBF1, GOPC, SEL1L, DOCK1, LAMP1, SGK3, ACAP2, APP, RHEB, STAMBPL1, TP53BP2, VPS16, ELMO3, USE1, UCHL3, CNPY3, GNAI2, DST, NDN, KLC4, AIDA, WASHC2A, EXOC3, PTPN1,
FGD4, RALA, MARK2, BCCIP, RABL3, RHOT2, STX12, HSPA1B, ILKAP, CLTC, SEPTIN10, ATP6V1H, SEC31A, PLIN3, ATP6V0C, HOOK1, MYOF, VPS33A, STX3, STAG1, SPECC1L, COPB2, HCFC1, NTAQ1, PRKAR2A,
SNPH, URGCP, TRIM24, BCAP31, RABL6, KIF2A, KIF20B, RBX1, PLEKHA7, CDC5L, CENPV, CHP1, PGAM5, EIF2B4, AGGF1, PIK3C2B, OSBPL10, RAB43, DIDO1, COG3, EXOC1, ARF4, EPB41L2, DIAPH1, RIMS1,
PITPNB, STXBP2, PPP1CA, MAPK14, GPRC5A, ARL2, COPE, CDIPT, CHD3, MYO7B, SLC4A1, USH1C, RAB5C, RSU1, SEC22B, GNAI1, VPS18, SCAMP3, TRAPPC3, EXOC6, DTNBP1, CCDC50, RAPGEF4, LRP10, GLYR1,
USP9X, COPB1, ANXA3, EPS8, VIPAS39, PLEKHA5, SCP2, RAB23, CHMP2A, SEPTIN14, PRKAB1, NUP50, STAT3, IQGAP1, VTI1A, NDC80, FLNB, ERGIC3, SEPTIN7, USP8, MVP, CHD4, TLN1, GSK3B, BLOC1S5,
PDCD6IP, KIF4A, STOML2, GNA11, ARF1, SPTBN1, ZWINT, LURAP1, SEPTIN9, ATG5, GDI2, TPX2, EIF2B3, MAPK8IP3, STARD5, SLC30A9, CTNNB1, ANXA9, ARL1, ANXA6, STX17, CDK5, SYNJ2BP, NSF, VPS4B,
AP1M2, VPS26A, BLOC1S1, LIN7C, IQGAP2, WASHC3, ATP6V1C1, VPS36, CACYBP, VPS37B, EHD4, GRB2, ANK1, TLN2, RASL11A, EPS8L2, WASL, PDCD4, SNX1, KLC2, UNC93B1, STX16, RSF1, RHOT1, SEC61B,
ARAP1, TAGLN2, DUSP3, AP1G1, ATG7, ARHGEF10L, MAD2L1, SEPTIN8, ZW10, STX18, RAB35, TJP1, EPHA2, PSEN1, CCND1, TJP2, ATP6V1E1, RTN3, GNAI3, VPS28, ARL8A, PIK3R1, DGKQ, ANXA2, EXOC8,
PPP2CA, RAB33B, KIF5B, TRAPPC4, STX5, CHMP1B, SHB, MAP2K4, CSNK1A1, CPNE1, NCAPG, FRMPD3, SKP1, CDK1, PLS1, COPG1, GAA, RABAC1, EIF2B5, NUDC, PRKAG1, RALB, PLA2G4B, EIF2D, BIN1,
STXBP3, RANBP1, RAB5B, RAB1A, IQGAP3, SCFD2, SYK, EXOC4, CFL1, ANXA4, PLEC, COPZ1, DNM2, CANX, ATP6V1G1, TNFAIP8, EXOC7, VAC14, STX4, EXOC5, TAP2, GRIPAP1, SAR1A, NAPG, SMAD2,
SNAPIN, TM9SF1, RAB7A, VAMP8, ZFPL1, ANXA1, CASK, RAB11B, RPS6KA5, GOSR1, GOSR2, ARL6IP1, BAZ1B, WASF2, CDK4, CADPS2, TOM1, SWAP70, RANGAP1, VPS35, STAT1, PRAF2, PHB1, SCAMP1, VPS4A,
NSMCE3, SMC2, SNX14, RAB21, OSBP, STARD10, CISD2, ZFYVE1, LMO7, CAB39, RACGAP1, HTT, SCFD1, IPCEF1, SFT2D3, AKT1S1, SMAD4, RAP2B, VTA1, RAC1, PPP4R3A, SNX13, CDC42, RMND1, PLEKHG3,
ANXA7, GNAS, BAZ1A, VAV2, ERLIN1, RAB6A, EIF2B2, ASPSCR1, EIF2B1, AP3S2, MAP2K3, FLOT1, MAPK3, UHRF1, RAB8A, SCARB2, PLA2G4A, ECSIT, ARHGAP35, ATP6V0D1, KIF1A, ERLIN2, PLEKHH1, ATP6V1C2, MAPK7,
HNF4A, ERGIC1, AP2B1, SNX3, CSNK2A2, PPP1CB, RAP1GDS1, ARHGAP8, SEPTIN2, DOCK5, SACM1L, RAB2A, PDCD6, CTNND1, PPP1R9B, RAB18, TRIM28, HLA-C, TMED10, ATP6V1B2, SEPTIN11, SNX12, GOLIM4, RHOA, RAB3GAP1,
KLC1, LGMN, BLOC1S2, PLEKHA2, ASAH1, CHMP5, DCTN2, MAPK1, COMMD3, VPS25, PRKDC, LGR5, COG4, RRAS2, HGS, SNX2, PTK2, RIF1, MTOR, JAK1, RACK1, ELAVL1, XPOT, KIFC1, SNAP23,
OLFM2, RANBP17, PITPNA, GNB1, ACOT11, CALR, MCM2, ANXA5, PHB2, FNBP1L, AGK, SCAMP2, ULK3, GOLPH3, SEC61A1, VPS29, DCTN3, PDS5B, VAPB, RAB14, LRCH4, VPS33B, RAB13, STEAP3, RAB10,
SNX5, DYNC1I2, SMC4, AP2A1, SIGMAR1, NRAS, DYNC1H1, RAB19, TXLNA, PLEKHF2, ANKRD11, PTP4A1, ATM, MYH9, CNN2, RAB17, NIBAN2, MAPK8, ATP6V1D, XPO4, NRBP1, SNX4, IST1, SDF4, SEC23A,
EPS8L3, RAN, TBC1D4, RAB9A, MAPKAPK3, CKAP5, ARCN1, DGKK, VPS51, TAF1, TRRAP, RAB5A, BLOC1S3, CLTA, CCDC22
